Organism: Drosophila melanogaster
Source: Alliance of Genome Resources disease annotations
Evidence codes: IEA electronic annotation

Associated genes (1):
- ey (eyeless): implicated via orthology, IEA based on PAX4 (Hsa)

Disease: maturity-onset diabetes of the young type 9
A maturity-onset diabetes of the young that has material basis in heterozygous mutation in the PAX4 gene on chromosome 7q32.1.
Identifier: DOID:0111107
Synonyms: MODY9
Parent terms: is a maturity-onset diabetes of the young
